Organism: Homo sapiens
Source: HGNC gene groups

Members (9):
TAAR7P, TAAR3P, TAAR8, TAAR2, TAAR4P, TAAR5, TAAR1, TAAR9, TAAR6

Gene group: Trace amine receptors (TAAR)
Trace amine-associated receptors, abbreviated TAAR and otherwise known as trace amine receptors, abbreviated TAR or TA, are a class of G protein-coupled receptors identified in 2001.   These receptors have gained considerable interest in academic and pharmaceutical industry research as putative endogenous receptors for trace amines, metabolic derivatives of classical biogenic amines and the psychostimulants amphetamine and methamphetamine.   In 2004 it was shown that in mammals TAAR1 is probably also a receptor for thyronamines, decarboxylated and deiodinated metabolites of the thyroid hormones, while the mouse mTAAR2 -€“ mTAAR9 receptors are most probably olfactory receptors for volatile amines. References: PMID:19325074.
Identifier: HGNC group 188
Parent terms: subgroup of Amine receptors
